Organism: Homo sapiens
Source: miEAA, NPInter mature

microRNAs (16):
hsa-miR-619-3p, hsa-miR-3149, hsa-miR-3143, hsa-miR-138-2-3p, hsa-miR-875-3p, hsa-miR-568, hsa-miR-576-3p, hsa-miR-575, hsa-miR-518c-3p, hsa-miR-3130-3p, hsa-miR-766-3p, hsa-miR-549a-3p, hsa-miR-4263, hsa-miR-580-3p, hsa-miR-1299, hsa-miR-4261

microRNA set: MRPS7
